# NCOA1 (nuclear receptor coactivator 1)

Organism: Homo sapiens
Source: ChEA3 tissue library, retina
Content: genes co-expressed with the factor in samples of this tissue

Co-expressed genes (300):
ARHGAP32 HIPK1 CAMTA1 DIRAS2 SGIP1 AKAP11 BICRAL CASZ1 ANK3 AGAP1 PLEKHM3 ANKRD17 NCOA2 MADD ZNF385B ASB8 PWWP2A MAP2 PROX1 SNAP91 SLC35F1 PAIP2B DSCAML1 ELMOD1 DNAJC27
VSTM2A TCERG1L DTX1 PCARE CAMK1D PCBP3 AMIGO1 MTUS1 AMPH ZNF33A DNAJC18 AFF2 FRY KAT6A JMJD1C LONRF2 CNTNAP2 MAGI3 MAP3K13 TMEM108 DRD2 NRXN2 CLASP1 PHC3 SMAP2
ABLIM2 TUB SLC8A3 ANKS1A ESRRG SYT1 PCLO PTPRN2 DLG2 FAM222A NECAP1 PACSIN1 DNM3 SETD2 CTBP2 KCND3 CCDC136 HPCAL4 POU6F1 FAM161B WDR17 EPB41 LRRC4C PCSK2 GIGYF2
MAK ABCG4 CIPC TSPAN7 RP11-96L14.7 GABRG2 DNM1 HCN1 MAP7 ARL3 SLC6A1 DNAJC6 HERPUD2 CEP120 ALMS1 RTN4RL1 PHYHIPL PGBD5 GABRB3 TNRC6C LRTM2 SYT9 TAFA3 AKNA AP3M2
CAMK2B RNF157 KCNJ10 SCAMP5 SNAP25 PCDHGC4 ATP6V0A1 DRD1 DENND5B SLITRK2 USP2 LHFPL4 CPNE6 CNRIP1 UBE2QL1 RERE CDS1 RIMKLA PROM1 CKB SLC32A1 KCNH2 NTRK2 ADCY8 SLC24A2
UNC13B ZFR2 BBS4 TMCC1 EPB41L2 EPHB6 KCNIP2 ATP8A2 ENO2 CHRNB2 NAPB SYNJ1 OR13J1 FAM120B LRIT1 KLHL8 PSD SEPTIN4 MEGF11 DOP1A BLTP1 PLEKHB1 GABRG3 EZH1 LAMP5
MTMR7 TRIM2 PEX5L PCDHAC2 SLC17A7 HLF GNAZ CPEB3 PRKACB BRD10 GRAMD1B SYNGR1 KCNB1 PTPRN SH3GL2 GNB5 DOK6 PLCXD2 SLC1A7 ZC3H6 NGRN ZYG11B SIK3 SEC24B RCAN2
GAD1 AFF1 CNTN4 GABRR1 DPF3 CCDC177 UBR2 FGD4 RORA NSF TTC3P1 TULP1 KAT2B PPFIA2 RAP1GAP PLCD4 RP11-4K3__A.3 HIPK2 ARID2 ARHGEF11 RAB3C ATP1B2 MAPK4 NEBL GUCY1B1
STXBP1 GAREM1 CHD5 ESPN ANKRD33 RASGRF1 CNGB1 OXR1 OLFM3 NTNG2 TMEM132C TRAK1 NOL4L TMEM138 SLC24A4 SNCB ATP1A3 TMCC2 CHGB PLXDC1 GPRASP1 PDE6C CACNB2 FOXO3 RUFY3
C1QL2 ESRRB BRAF CNST PDE6G PDZD2 IQSEC1 FRMPD1 FEM1C LGALSL UBR3 RAX2 LRIT2 FAM76A LRTM1 PPM1E MGARP ZNF483 PLPP7 TJP2 CYTH1 TOGARAM1 GRIK1 CRB1 NGB
VPS37A ADCY5 ARNT CDKL2 ST18 GRIA3 NDRG2 COBLL1 TRAC GNAO1 OPN1LW SAMD8 BTRC CPLX3 NRL JPH3 DLGAP2 OPN1SW GOLGA1 NEURL1 CACNA2D2 NDFIP1 MXI1 OR13E1P MDGA2
CDK5R2 RTBDN KCNJ3 ADCY1 MEF2C TRBV26OR9-2 GPR162 ADD1 HEY2 KIF1B CNTNAP5 NDNF TCEAL2 NR2E3 MARCHF3 KCNH7 RDH8 GPATCH11 PRR35 DRD5 FEZF1 VOPP1 GAD2 GLMN ZNF34
